RNA polymerase II activity (GO:0001055)
Caenorhabditis elegans, WormEnrichr library GO Molecular Function 2018

Set type: genes annotated to a Gene Ontology molecular function

Genes (9):
ama-1, rpb-10, rpb-11, rpb-12, rpb-2, rpb-3, rpb-5, rpb-6, rpb-8
